PTW/PP1 phosphatase complex
Gallus gallus, Gene Ontology annotations

A protein serine/threonine phosphatase complex that contains a catalytic subunit (PPP1CA, PPP1CB or PPP1CC) and the regulatory subunits PPP1R10 (PNUTS), TOX4 and WDR82, and plays a role in the control of chromatin structure and cell cycle progression during the transition from mitosis into interphase.

Identifier: GO:0072357
Parent terms: is a protein phosphatase type 1 complex
Aspect: cellular component
Evidence codes: IEA electronic annotation; ISS sequence or structural similarity

Genes annotated directly (5):
- PPP1CA (protein phosphatase 1 catalytic subunit alpha): part of, IEA
- PPP1CB (protein phosphatase 1 catalytic subunit beta): part of, ISS
- PPP1CC (protein phosphatase 1 catalytic subunit gamma): part of, IEA
- PPP1R12A (protein phosphatase 1 regulatory subunit 12A): part of, ISS
- WDR82 (WD repeat domain 82): part of, IEA; ISS
